# RORA (RAR related orphan receptor A)

Organism: Homo sapiens
Source: ChEA3, GTEx co-expression library
Content: the 300 genes whose expression follows the factor's most closely across GTEx samples

Co-expressed genes (300):
IDE DSC1 LGALSL ADGRF2P AADACL2 DSG1 POF1B ABCA12 LIPM RNF227 POU2F3 KRT80 ALOXE3 DMKN WFDC5 SERPINA12 SERPINB7 BPIFC CLEC2A GAN ADGRF4 IFFO2 TMEM45A LY6G6C CTNNBIP1
DEGS1 CLDN1 PLA2G4F ACER1 TUFT1 KRT10 TINCR PKP1 NIPAL4 LIPK KRTDAP ALOX12B GATA3 CASP14 THEM5 COL17A1 GJB4 DSC3 FLG2 CDHR1 KLRF2 KLC3 SDR9C7 NKPD1 KRT1
BLMH EXPH5 PSAPL1 FLG GJB3 HS3ST6 SBSN TGM5 ANKRD35 ETV3 PERP KLK5 PLA2G4E KPLCE CENPP HOPX IL20RA CASZ1 LAMB4 TFAP2A KCNK7 KPRP DSP ASPRV1 TMPRSS13
ZNF750 GSDMA TP63 RDH12 SERPINB5 SPTLC3 LORICRIN UNC93A FOXN1 ATP6V1C2 XKRX CDSN ACVR2A LINC02247 DLX5 DLX3 C3orf52 LONRF1 ELOVL4 LGALS7 EDDM13 EFNA3 LRP4-AS1 PARD6G KLF4
HOXC13-AS LYPD5 ACAD9 AHNAK2 IL37 KRT77 BICD2 KLK7 BNIPL IGFL3 TLCD3A LINC00640 LCE2B TET3 ABHD12B CALML5 SACK1G SACK1B SDR42E1 EEF2K NECTIN4 LINC01805 CYP4F22 LYPD6B IL20RB
TMEM86A PLA2G2F SPTSSB PLA2G4E-AS1 HR CERS3 IL36RN SACK1C SLC46A2 TRIM29 NLRP10 SLC39A2 CAMSAP3 LCE1C JUP TNS4 LCE1B TNFRSF19 FBXO28 LRIT2 OVCH2 LCE1A PPP1R13L PPP1R14C IGFL2
ZNF273 RNF39 MLANA RAPGEFL1 KRT23 IL36B TRIM35 TRPM1 SLC10A6 PNPLA1 WNT3 WNT16 DCT LCE5A RDH13 IRF6 UGT3A2 MLIP-IT1 SPPL3 LINC01254 SERPINB12 CD207 LINC02067 LCE2C TRPV3
CD1A OR5P2 FGF22 TYR BARD1 CAPNS2 MYCL SYT8 IL36R EPHX3 IL38 CARD14 LCE6A ATP7A TFAP2C SP6 EGFR ACVR1B KRT14 COL7A1 RPS6KB2 CDX4 CARD18 STARD5 C6orf15
KRT2 NR1D1 CPA4 RALBP1 SIK1 SERPINB8 IPPK DEGS2 MGME1 NIPAL1 PGLYRP3 CWH43 RAB40C FHIP1A FAM110A DAPL1 EPHB3 OR5P3 GJB5 GAL3ST4 LCE1F LINC00681 VANGL2 TREX2 SDC1
C2CD4D OVOL1-AS1 WNT4 LCE2D SMAD5-AS1 HELT EFNA4 LINC01550 ELL3 GPRIN2 XCR1 PGLYRP4 LCE4A DNASE1L2 CCL27 PARD3 ARHGEF5 ZNF57 HNRNPA1P33 PKP3 GLTP IL17RE NDFIP2 C5orf46 ALDH3B2
ALDH3A2 VAV3 EPHB6 KLF5 XG LINC01527 PNLIPRP3 TMEM254 PLEKHN1 EXOSC7 VPS36 KLF3 LCE2A GPR87 CLTB RAB38 PHLDB3 POU3F1 ARHGEF19 DENND2C NMNAT3 TTC39B SDR16C5 LYSMD4 WNT7B
CDC42BPG KRT73-AS1 DNMBP SNX21 KLHL18 CYP27C1 ZNF385A BTBD16 RARG LINC02560 LCE1E REEP4 TCHP SGPL1 OTULIN ZNF440 SAPCD1 PTPN13 ZBTB7B LYPD3 LCE1D EVPL IRX3 INKA1 MFSD2A
